KLF4 (Homo sapiens): relations recorded in MSigDB transcription factor motif sets

KLF4 has its expression controlled by CDC5L; E2F1; E2F4; EGR2; RB1; RORA; SP1; STAT5A; STAT5B; TCF3; TFDP1; TLX2; VDR.